Oligo_46, allen brain
Homo sapiens, Human Reference Atlas ASCT+B tables

Located in: brain
Organ: allen brain
References: Siletti, Kimberly et al. 2022. "Transcriptomic diversity of cell types across the adult human brain." bioRxiv. https://doi.org/10.1101/2022.10.12.511898; https://doi.org/10.1101/2022.10.12.511898

Gene markers (3):
CNDP1, LINC01608, RNASE1
